Therapeutic Target Database, clinical trial target

Drugs by highest clinical status
Phase 2: BI 764524

Function: Involved in the development of the olfactory system and in neuronal control of puberty. Induces the collapse and paralysis of neuronal growth cones. Could serve as a ligand that guides specific growth cones by a motility-inhibiting mechanism. Binds to the complex neuropilin-1/plexin-1. {ECO:0000269|PubMed:22416012}.
Synonyms: Semaphorin III; Sema III
Gene: SEMA3A
Target: Semaphorin-3A (SEMA3A)
